Organism: Mus musculus
Source: Mouse Genome Informatics, Mammalian Phenotype annotations of single-gene genotypes

Genes whose perturbation gives this phenotype (1):
- Ccng1 (cyclin G1): Ccng1<tm1Sst>/Ccng1<tm1Sst> PMID:12668979

Phenotype: decreased hepatoma incidence
less than the expected number of malignant tumors composed of neoplastic liver cells in a specific population in a given time period
Identifier: MP:0010265
Synonyms: decreased susceptibility to hepatoma; hepatoma resistance; increased resistance to hepatoma
Parent terms: is a decreased liver tumor incidence
